Organism: Pseudomonas aeruginosa PAO1
Source: Gene Ontology annotations
Aspect: molecular function
Evidence codes: IEA electronic annotation

Genes annotated directly (2):
- cysP (sulfate ABC transporter substrate-binding protein): enables, IEA
- sbp (sulfate-binding protein): enables, IEA

Further genes annotated to more specific terms (25):
- acpP
- fhp (flavohemoprotein)
- mdcC
- narJ (respiratory nitrate reductase subunit delta)
- PA0380
- PA1564 (sulfurtransferase TusA)
- PA1673 (bacteriohemerythrin)
- PA1869
- PA2045 (membrane protein insertion efficiency factor)
- PA2543 (hypothetical protein)
- PA2605 (sulfurtransferase TusD)
- PA2608 (hypothetical protein)
- PA2945 (cobalamin biosynthesis protein CobW)
- PA3212 (ABC transporter ATP-binding protein)
- PA3334
- PA3481 (hypothetical protein)
- PA3668 (hypothetical protein)
- PA4454 (hypothetical protein)
- PA4456 (ABC transporter ATP-binding protein)
- PA4459 (hypothetical protein)
- PA4460 (hypothetical protein)
- PA4604 (hypothetical protein)
- PA5180 (hypothetical protein)
- PA5532 (pseudo)
- PA5568 (inner membrane protein translocase subunit YidC)

GO term: molecular carrier activity
Directly binding to a specific ion or molecule and delivering it either to an acceptor molecule or to a specific location.
Identifier: GO:0140104
Parent terms: is a molecular_function
Child terms with annotated genes: lipid carrier activity (5); oxygen carrier activity (2); metallochaperone activity (5); sulfur carrier activity (6); phosphopantetheine-dependent carrier activity (4); protein carrier activity (3)
